Compound: kenpaullone
Species: Homo sapiens
Database: DSigDB
Evidence: ChEMBL activity

Targets (11):
- CYP1A2 (cytochrome P450 family 1 subfamily A member 2): AC50 158.49 nM
- THPO (thrombopoietin): Potency 158.5 nM
- SMN1; SMN2: Potency 11220.2 nM; Potency 15848.9 nM
- CYP2D6 (cytochrome P450 family 2 subfamily D member 6 (gene/pseudogene)): AC50 398.11 nM; Potency 398.1 nM
- CYP3A4 (cytochrome P450 family 3 subfamily A member 4): AC50 12589.2 nM; Potency 12589.3 nM
- ATAD5 (ATPase family AAA domain containing 5): Potency 410.8 nM
- GMNN (geminin DNA replication inhibitor): Potency 6309.6 nM
- NPC1 (NPC intracellular cholesterol transporter 1): Potency 517.4 nM
- HTT (huntingtin): Potency 3548.1 nM; Potency 2238.7 nM
- EHMT2 (euchromatic histone lysine methyltransferase 2): Potency 39810.7 nM
- RAB9A (RAB9A, member RAS oncogene family): Potency 366.3 nM
